Organism: Xenopus tropicalis
Source: Gene Ontology annotations
Aspect: biological process
Evidence codes: IBA biological aspect of ancestor; IEA electronic annotation; ISS sequence or structural similarity

Genes annotated directly (2):
- rag1 (recombination activating gene 1): acts upstream of or within, IEA
- rabl3 (RAB, member of RAS oncogene family-like 3): acts upstream of or within, ISS

Genes annotated directly: involved in, IBA (5):
- cd79b (CD79b molecule)
- kit (KIT proto-oncogene receptor tyrosine kinase)
- tpd52 (tumor protein D52)
- cd79a (CD79a molecule)
- flt3 (fms related tyrosine kinase 3)

GO term: B cell differentiation
The process in which a precursor cell type acquires the specialized features of a B cell. A B cell is a lymphocyte of B lineage with the phenotype CD19-positive and capable of B cell mediated immunity.
Identifier: GO:0030183
Synonyms: B lymphocyte differentiation; B-cell differentiation; B-lymphocyte differentiation
Parent terms: is a lymphocyte differentiation; is a B cell activation
